Organism: Dictyostelium discoideum
Source: Gene Ontology annotations
Aspect: biological process
Evidence codes: IBA biological aspect of ancestor; IEA electronic annotation; ISS sequence or structural similarity

Genes annotated directly (4):
- DDB_G0279039 (hypothetical protein): involved in, IEA; IBA
- nmd3 (60S ribosomal export protein): acts upstream of or within, ISS | involved in, IBA
- nvl (AAA ATPase domain-containing protein): acts upstream of or within, ISS
- sdad1 (SDA1 domain-containing protein): involved in, IEA; IBA

Genes annotated directly: involved in, IBA (4):
- DDB_G0269502 (hypothetical protein)
- ranB (GTP-binding nuclear protein Ran)
- xpo1 (chromosome region maintenance protein 1)
- ranA (GTP-binding nuclear protein Ran)

GO term: ribosomal large subunit export from nucleus
The directed movement of a ribosomal large subunit from the nucleus into the cytoplasm.
Identifier: GO:0000055
Synonyms: ribosomal large subunit export from cell nucleus; ribosomal large subunit export out of nucleus; ribosomal large subunit transport from nucleus to cytoplasm; ribosomal large subunit-nucleus export
Parent terms: is a ribosomal subunit export from nucleus
